Organism: Mus musculus
Source: miEAA, GO Annotations indirect mature

microRNAs (38):
- mmu-miR-106b-5p
- mmu-miR-125b-2-3p
- mmu-miR-138-5p
- mmu-miR-150-5p
- mmu-miR-155-5p
- mmu-miR-15a-5p
- mmu-miR-17-5p
- mmu-miR-1905
- mmu-miR-1953
- mmu-miR-203-3p
- mmu-miR-21a-5p
- mmu-miR-224-5p
- mmu-miR-297b-3p
- mmu-miR-301a-3p
- mmu-miR-3074-1-3p
- mmu-miR-3075-5p
- mmu-miR-324-3p
- mmu-miR-329-3p
- mmu-miR-340-5p
- mmu-miR-344f-5p
- mmu-miR-345-5p
- mmu-miR-362-3p
- mmu-miR-3971
- mmu-miR-455-3p
- mmu-miR-466a-3p
- mmu-miR-466d-3p
- mmu-miR-466e-3p
- mmu-miR-466f-3p
- mmu-miR-466i-3p
- mmu-miR-466l-3p
- mmu-miR-466n-3p
- mmu-miR-467f
- mmu-miR-467g
- mmu-miR-504-5p
- mmu-miR-541-5p
- mmu-miR-669f-3p
- mmu-miR-669m-3p
- mmu-miR-709

microRNA set: SUMO ligase activity (GO:0061665)
